Organism: Mus musculus
Source: Gene Ontology annotations
Aspect: biological process
Evidence codes: IBA biological aspect of ancestor; IEA electronic annotation; IGI genetic interaction; IMP mutant phenotype; ISO sequence orthology

Genes annotated directly (27):
- Alcam (activated leukocyte cell adhesion molecule): acts upstream of or within, IMP (occurs in motor neuron; occurs in vertebral axis musculature) PMID:15345243
- Ark2c (arkadia (RNF111) C-terminal like ring finger ubiquitin ligase 2C): acts upstream of or within, IMP PMID:23610558 | involved in, IBA
- Cdk5 (cyclin dependent kinase 5): acts upstream of or within, IMP (occurs in motor neuron; occurs in diaphragm) PMID:16203963
- Chn1 (chimerin 1): involved in, IMP PMID:17785183; IBA
- Cxcl12 (C-X-C motif chemokine ligand 12): acts upstream of or within, IMP (occurs in motor neuron; occurs in neural tube floor plate) PMID:16129397; IMP (occurs in motor neuron; occurs in neural tube lateral wall) PMID:16129397
- Cxcr4 (C-X-C motif chemokine receptor 4): acts upstream of or within, IMP (occurs in motor neuron; occurs in neural tube floor plate) PMID:16129397; IMP (occurs in motor neuron; occurs in neural tube lateral wall) PMID:16129397; IMP (occurs in motor neuron; occurs in spinal cord) PMID:18031680
- Egr2 (early growth response 2): acts upstream of or within, IGI with Hoxa1 (occurs in motor neuron; occurs in rhombomere 3) PMID:9806922
- Epha4 (Eph receptor A4): involved in, IMP PMID:17785183
- Erbb2 (erb-b2 receptor tyrosine kinase 2): acts upstream of or within, IMP (occurs in motor neuron; occurs in diaphragm) PMID:10655525; IMP (occurs in motor neuron; occurs in phrenic nerve) PMID:10655525
- Etv4 (ets variant 4): acts upstream of or within, IMP PMID:12372283
- Fgf8 (fibroblast growth factor 8): involved in, ISO; IEA
- Foxp1 (forkhead box P1): involved in, IMP PMID:20711475
- Hoxa1 (homeobox A1): acts upstream of or within, IGI with Egr2 (occurs in motor neuron; occurs in rhombomere 3) PMID:9806922
- Hoxa2 (homeobox A2): acts upstream of or within, IMP (occurs in motor neuron; occurs in rhombomere 2) PMID:9367425; IMP (occurs in motor neuron; occurs in rhombomere 3) PMID:9367425; IMP (occurs in motor neuron; occurs in trigeminal ganglion) PMID:9367425; IMP (occurs in motor neuron; occurs in facial ganglion) PMID:9367425
- Kif5c (kinesin family member 5C): acts upstream of or within, IMP PMID:10964943 | involved in, IBA
- Lhx1 (LIM homeobox protein 1): involved in, IMP PMID:20711475
- Lhx3 (LIM homeobox protein 3): acts upstream of or within, IGI with Lhx4 (occurs in motor neuron; occurs in tail spinal cord) PMID:9865699 | involved in, IEA
- Lhx4 (LIM homeobox protein 4): acts upstream of or within, IGI with Lhx3 (occurs in motor neuron; occurs in tail spinal cord) PMID:9865699 | involved in, IEA
- Lmo4 (LIM domain only 4): involved in, IGI with UniProtKB:Q9QZW9 PMID:18539116
- Mnx1: acts upstream of or within, IMP (occurs in motor neuron) PMID:10482234
- Mycbp2 (MYC binding protein 2, E3 ubiquitin protein ligase): acts upstream of or within, IMP (occurs in motor neuron; occurs in spinal cord) PMID:18031680
- Nog (noggin): acts upstream of or within, IMP (occurs in motor neuron; occurs in forelimb) PMID:12435358
- Nrp1 (neuropilin 1): involved in, IMP (occurs in visceromotor neuron) PMID:18804103
- Plxna4 (plexin A4): involved in, IMP (occurs in visceromotor neuron) PMID:18804103
- Sema3a (sema domain, immunoglobulin domain (Ig), short basic domain, secreted, (semaphorin) 3A): involved in, IMP (results in movement of visceromotor neuron) PMID:18804103; IBA
- Slit1 (slit guidance ligand 1): involved in, IEA; ISO
- Slit2 (slit guidance ligand 2): involved in, IEA; ISO

Genes annotated directly: involved in, IBA (6):
- Rac3 (Rac family small GTPase 3)
- Rac1 (Rac family small GTPase 1)
- Ntn5 (netrin 5)
- Plxna3 (plexin A3)
- Ntn3 (netrin 3)
- Ntn1 (netrin 1)

Shown not to apply (1):
- Epha3 (Eph receptor A3): involved in, IMP PMID:17046737

Further genes annotated to more specific terms (1):
Sema3f

GO term: motor neuron axon guidance
The process in which the migration of an axon growth cone of a motor neuron is directed to a specific target site in response to a combination of attractive and repulsive cues.
Identifier: GO:0008045
Synonyms: motoneuron axon guidance; motor axon guidance; motor axon pathfinding
Parent terms: is a axon guidance
Child terms with annotated genes: branchiomotor neuron axon guidance (6)
